microRNA set: GUGCUUC
Species: Mus musculus
Database: miEAA, miRBase Seed family mature

microRNAs (1):
- mmu-miR-7008-3p
